Organism: Schizosaccharomyces pombe
Source: Gene Ontology annotations
Aspect: molecular function
Evidence codes: IBA biological aspect of ancestor; IDA direct assay; IEA electronic annotation

Genes annotated directly (3):
- inp53 (inositol polyphosphate phosphatase): enables, IBA
- syj1 (inositol-1,4,5-trisphosphate 5-phosphatase 1): enables, IDA PMID:11348594; IDA PMID:15316017; IEA; IBA
- syj2 (inositol-1,4,5-trisphosphate 5-phosphatase 2): enables, IEA; IBA

Shown not to apply (1):
- ptn1 (phosphatidylinositol-3,4,5-trisphosphate3-phosphatase Ptn1): enables, IDA PMID:15249580

GO term: phosphatidylinositol-4,5-bisphosphate 5-phosphatase activity
Catalysis of the reaction: 1-phosphatidyl-1D-myo-inositol 4,5-bisphosphate + H2O = 1-phosphatidyl-1D-myo-inositol 4-phosphate + phosphate.
Identifier: GO:0004439
Synonyms: PI(4,5)P2 5-phosphatase activity
Parent terms: is a phosphatidylinositol phosphate 5-phosphatase activity; is a phosphatidylinositol-4,5-bisphosphate phosphatase activity
